Organism: Schizosaccharomyces pombe
Source: PomBase single-locus phenotype annotations

Genes whose perturbation gives this phenotype (1):
- asp1 (inositol hexakisphosphate kinase/inositol pyrophosphate synthase): asp1-C814S (amino_acid_mutation, Not assayed or wild type, Enzyme assay data) PMID:26422458; asp1-C839S (amino_acid_mutation, Not assayed or wild type, Enzyme assay data) PMID:26422458; asp1-C663S,C864S (amino_acid_mutation, Not assayed or wild type, Enzyme assay data) PMID:26422458

Phenotype: increased iron-sulfur cluster binding
A molecular function phenotype in which occurrence of iron-sulfur cluster binding by a gene product (usually a protein) in a mutant is increased. The affected gene product may be encoded by the mutated gene, or by a different gene.
Identifier: FYPO:0005486
Synonyms: increased iron-sulphur cluster binding
Parent terms: is a abnormal iron-sulfur cluster binding
